# Elevated expression in cerebral cortex (tissue (protein)) (part 1 of 4)

Organism: Homo sapiens
Source: Human Protein Atlas

Genes (2381):
- AACS: (group enriched, 16064369.4 Intensity)
- AAK1 (AP2 associated kinase 1): (tissue enriched, 80716658.0 Intensity)
- AAR2: (group enriched, 3601730.5 Intensity)
- AASDHPPT: (tissue enriched, 23660643.4 Intensity)
- ABCA2: (group enriched, 4725493.2 Intensity)
- ABCA5: (tissue enriched, 1579838.5 Intensity)
- ABCA7 (ATP binding cassette subfamily A member 7): (group enriched, 235335.5 Intensity)
- ABCB8: (tissue enhanced, 7730817.4 Intensity)
- ABCB9: (tissue enriched, 179316.5 Intensity)
- ABCD2: (tissue enriched, 298803.0 Intensity)
- ABHD12: (tissue enhanced, 6731282.9 Intensity)
- ABHD17A: (group enriched, 43979.6 Intensity)
- ABHD17C: (group enriched, 267347.6 Intensity)
- ABI1: (tissue enhanced, 58662987.8 Intensity)
- ABI2: (group enriched, 16986876.5 Intensity)
- ABLIM2: (group enriched, 5186118.0 Intensity)
- ABLIM3: (tissue enhanced, 24036476.4 Intensity)
- ABR: (tissue enhanced, 35310143.4 Intensity)
- ABTB1: (tissue enriched, 15322.3 Intensity)
- ABTB3: (tissue enhanced, 1191716.6 Intensity)
- ACACA: (tissue enhanced, 35760333.7 Intensity)
- ACAP3: (tissue enriched, 7206625.5 Intensity)
- ACAT2: (group enriched, 74519134.9 Intensity)
- ACBD7: (tissue enriched, 14626140.8 Intensity)
- ACOT7: (tissue enriched, 231681867.8 Intensity)
- ACOT8: (tissue enhanced, 6203799.9 Intensity)
- ACSBG1: (tissue enriched, 12368466.0 Intensity)
- ACSL6: (tissue enriched, 22270184.4 Intensity)
- ACTL6B: (tissue enriched, 3268108.5 Intensity)
- ACTR10 (actin related protein 10): (tissue enhanced, 5369743.2 Intensity)
- ACTR3B: (tissue enriched, 13888698.5 Intensity)
- ACVR2A: (tissue enriched, 38623.5 Intensity)
- ADAM11: (tissue enriched, 13078849.6 Intensity)
- ADAM22: (tissue enriched, 19908484.2 Intensity)
- ADAM23: (tissue enriched, 35288102.4 Intensity)
- ADAMTS10: (group enriched, 10588.9 Intensity)
- ADAMTS17: (tissue enriched, 124883.3 Intensity)
- ADAMTSL1: (group enriched, 8890620.2 Intensity)
- ADAP1: (tissue enhanced, 11971895.2 Intensity)
- ADCK1: (group enriched, 376461.6 Intensity)
- ADCK5: (group enriched, 461507.9 Intensity)
- ADCY1 (adenylate cyclase 1): (tissue enriched, 6674210.2 Intensity)
- ADCY10: (tissue enriched, 46366.8 Intensity)
- ADCY2: (tissue enriched, 11180983.4 Intensity)
- ADCY3: (tissue enriched, 58395.1 Intensity)
- ADCY8: (tissue enriched, 1330581.5 Intensity)
- ADCY9: (tissue enriched, 3224123.8 Intensity)
- ADCYAP1: (tissue enriched, 924069.9 Intensity)
- ADCYAP1R1: (tissue enriched, 515274.9 Intensity)
- ADD1: (tissue enriched, 272875759.5 Intensity)
- ADD2: (tissue enriched, 311367980.4 Intensity)
- ADGRA1: (tissue enriched, 591646.6 Intensity)
- ADGRB1: (tissue enriched, 14819112.3 Intensity)
- ADGRB2: (tissue enriched, 8118146.2 Intensity)
- ADGRB3: (tissue enriched, 4427821.9 Intensity)
- ADGRG1: (group enriched, 3142586.3 Intensity)
- ADGRL1: (group enriched, 8132461.5 Intensity)
- ADGRL3: (tissue enriched, 19126938.6 Intensity)
- ADPRM: (tissue enriched, 32372.3 Intensity)
- ADRA1B: (tissue enriched, 11649.4 Intensity)
- ADRA2A (adrenoceptor alpha 2A): (group enriched, 2333897.0 Intensity)
- AFG1L: (tissue enhanced, 862944.7 Intensity)
- AFG3L2: (group enriched, 71046975.6 Intensity)
- AGAP1: (group enriched, 2837448.2 Intensity)
- AGAP2: (group enriched, 31053534.9 Intensity)
- AGAP3: (tissue enriched, 11905788.8 Intensity)
- AGBL4: (tissue enriched, 482263.1 Intensity)
- AGFG1: (group enriched, 18725762.7 Intensity)
- AGPAT1: (tissue enhanced, 2101389.1 Intensity)
- AGPAT4: (tissue enriched, 2313174.4 Intensity)
- AGTPBP1 (ATP/GTP binding carboxypeptidase 1): (tissue enhanced, 655084.5 Intensity)
- AHCYL1: (tissue enhanced, 2207144.3 Intensity)
- AHCYL2 (adenosylhomocysteinase like 2): (tissue enhanced, 8897844.5 Intensity)
- AIFM3: (group enriched, 5562666.2 Intensity)
- AJAP1: (tissue enriched, 288968.9 Intensity)
- AJM1: (tissue enriched, 12922244.1 Intensity)
- AK5: (tissue enriched, 38275163.2 Intensity)
- AKAP5: (tissue enriched, 5833196.2 Intensity)
- AKAP6: (group enriched, 4342951.9 Intensity)
- AKAP8: (group enriched, 2281836.4 Intensity)
- AKT3: (tissue enriched, 3187329.2 Intensity)
- AKTIP: (tissue enhanced, 80078.2 Intensity)
- ALDH5A1: (group enriched, 145903310.2 Intensity)
- ALDOA: (group enriched, 3237968566.0 Intensity)
- ALDOC: (group enriched, 1791367502.1 Intensity)
- ALK: (tissue enriched, 5186.1 Intensity)
- ALKAL2: (tissue enriched, 716735.4 Intensity)
- ALOXE3: (group enriched, 25708420.5 Intensity)
- ALS2: (tissue enriched, 6809478.0 Intensity)
- AMER2: (tissue enriched, 17036407.8 Intensity)
- AMER3: (tissue enriched, 8840.7 Intensity)
- AMIGO1: (tissue enriched, 1325228.7 Intensity)
- AMN1: (tissue enriched, 1006508.9 Intensity)
- AMOT: (group enriched, 1836882.1 Intensity)
- AMPH: (tissue enriched, 505499858.4 Intensity)
- AMZ2: (tissue enriched, 16155739.7 Intensity)
- ANAPC2: (group enriched, 759532.5 Intensity)
- ANK2: (tissue enriched, 871796207.5 Intensity)
- ANK3: (tissue enriched, 171050268.0 Intensity)
- ANKH: (group enriched, 994414.3 Intensity)
- ANKMY2: (tissue enhanced, 7992139.8 Intensity)
- ANKRD13D: (group enriched, 2161433.1 Intensity)
- ANKRD24: (tissue enriched, 2126774.3 Intensity)
- ANKRD29: (tissue enriched, 748814.2 Intensity)
- ANKRD34A: (tissue enriched, 3995711.4 Intensity)
- ANKRD39: (group enriched, 15575.1 Intensity)
- ANKRD46: (tissue enriched, 9118665.5 Intensity)
- ANKRD50: (group enriched, 3783.0 Intensity)
- ANKRD52: (tissue enriched, 3531.0 Intensity)
- ANKRD63: (tissue enriched, 161663.4 Intensity)
- ANKS1B: (tissue enriched, 24074678.7 Intensity)
- ANLN: (group enriched, 24593177.7 Intensity)
- ANO3: (tissue enriched, 154900.0 Intensity)
- ANO8 (anoctamin 8): (tissue enriched, 577950.2 Intensity)
- AP1G2: (tissue enhanced, 8869782.4 Intensity)
- AP1M1: (tissue enhanced, 40815077.9 Intensity)
- AP2A1: (tissue enriched, 346460419.4 Intensity)
- AP2A2: (group enriched, 217763357.9 Intensity)
- AP2B1: (tissue enriched, 356540412.0 Intensity)
- AP2M1: (tissue enriched, 218625394.9 Intensity)
- AP2S1: (tissue enhanced, 62949639.4 Intensity)
- AP3B2: (tissue enriched, 29320850.4 Intensity)
- AP3D1: (tissue enhanced, 44388595.0 Intensity)
- AP3M2: (tissue enriched, 13920238.5 Intensity)
- APBA1: (tissue enhanced, 15204257.5 Intensity)
- APBA2: (tissue enriched, 2447516.8 Intensity)
- APBB1: (group enriched, 5672067.1 Intensity)
- APBB2: (group enriched, 336465.5 Intensity)
- APBB3 (amyloid beta precursor protein binding family B member 3): (tissue enriched, 808.7 Intensity)
- APLP1: (tissue enriched, 54586681.5 Intensity)
- APLP2: (tissue enhanced, 10013312.4 Intensity)
- APOO: (tissue enhanced, 18692260.8 Intensity)
- APP: (tissue enhanced, 318796037.6 Intensity)
- AQP4: (tissue enriched, 82884547.2 Intensity)
- ARAP2: (group enriched, 140534.0 Intensity)
- ARC (activity regulated cytoskeleton associated protein): (tissue enriched, 64771.9 Intensity)
- ARFGAP1: (tissue enhanced, 73557826.0 Intensity)
- ARFGEF3: (tissue enhanced, 43362451.7 Intensity)
- ARHGAP20: (tissue enriched, 1241730.1 Intensity)
- ARHGAP22: (tissue enriched, 185604.6 Intensity)
- ARHGAP23: (tissue enriched, 2528576.1 Intensity)
- ARHGAP26: (group enriched, 7660905.2 Intensity)
- ARHGAP32 (Rho GTPase activating protein 32): (group enriched, 7890810.4 Intensity)
- ARHGAP33: (tissue enriched, 4699502.7 Intensity)
- ARHGAP35: (tissue enhanced, 17732657.9 Intensity)
- ARHGAP39: (tissue enriched, 7423892.5 Intensity)
- ARHGAP44: (tissue enriched, 16342293.1 Intensity)
- ARHGAP5: (tissue enhanced, 7034172.8 Intensity)
- ARHGEF11: (tissue enhanced, 36386979.9 Intensity)
- ARHGEF2: (tissue enhanced, 90471188.8 Intensity)
- ARHGEF4 (Rho guanine nucleotide exchange factor 4): (tissue enriched, 1872849.8 Intensity)
- ARHGEF7: (tissue enhanced, 48071830.2 Intensity)
- ARHGEF9: (tissue enriched, 1054527.4 Intensity)
- ARL10: (tissue enriched, 567003.1 Intensity)
- ARL14 (ARF like GTPase 14): (tissue enriched, 1464.6 Intensity)
- ARL15: (tissue enhanced, 5133052.4 Intensity)
- ARL2: (tissue enhanced, 9773247.8 Intensity)
- ARL4C: (group enriched, 2174434.6 Intensity)
- ARL6: (group enriched, 1002275.8 Intensity)
- ARMC10: (tissue enhanced, 5332422.4 Intensity)
- ARMC6: (group enriched, 2570944.1 Intensity)
- ARNT2: (tissue enriched, 64144.5 Intensity)
- ARPP19 (cAMP regulated phosphoprotein 19): (tissue enhanced, 41390189.2 Intensity)
- ARPP21: (tissue enriched, 2374207.9 Intensity)
- ARRDC1: (tissue enriched, 4055972.1 Intensity)
- ASAP1: (group enriched, 136354731.4 Intensity)
- ASAP3: (tissue enhanced, 63182.7 Intensity)
- ASB1: (tissue enriched, 2475932.7 Intensity)
- ASB3: (group enriched, 7973.8 Intensity)
- ASB6: (group enriched, 722074.9 Intensity)
- ASIC1: (tissue enriched, 2335683.3 Intensity)
- ASIC2: (tissue enriched, 50392.7 Intensity)
- ASPHD1: (group enriched, 326467.9 Intensity)
- ASPHD2: (tissue enriched, 3022537.2 Intensity)
- ASPNAT: (tissue enriched, 2122277.5 Intensity)
- ASRGL1: (group enriched, 65704211.3 Intensity)
- ASTN1: (tissue enriched, 10650453.1 Intensity)
- ASTN2: (tissue enriched, 914798.2 Intensity)
- ATAT1: (group enriched, 14351235.0 Intensity)
- ATCAY: (tissue enriched, 37634180.6 Intensity)
- ATG4C: (tissue enhanced, 479969.4 Intensity)
- ATL1: (tissue enriched, 108890776.8 Intensity)
- ATP13A2: (tissue enhanced, 261136.7 Intensity)
- ATP1A1: (tissue enhanced, 2156248444.0 Intensity)
- ATP1A2 (ATPase Na+/K+ transporting subunit alpha 2): (tissue enriched, 912864891.5 Intensity)
- ATP1A3: (tissue enriched, 922313537.9 Intensity)
- ATP1B1: (group enriched, 614480670.2 Intensity)
- ATP1B2: (group enriched, 84601529.1 Intensity)
- ATP2B1: (tissue enriched, 196866002.8 Intensity)
- ATP2B2: (tissue enriched, 214037892.1 Intensity)
- ATP2B3 (ATPase plasma membrane Ca2+ transporting 3): (tissue enriched, 48394757.8 Intensity)
- ATP2B4: (tissue enhanced, 200355169.9 Intensity)
- ATP5F1E: (group enriched, 20349677.2 Intensity)
- ATP5MJ: (tissue enhanced, 5020981.2 Intensity)
- ATP6V0A1: (tissue enriched, 414367543.0 Intensity)
- ATP6V0C: (tissue enriched, 13026745.9 Intensity)
- ATP6V0D1: (tissue enriched, 227544143.7 Intensity)
- ATP6V0D2: (tissue enriched, 328900.8 Intensity)
- ATP6V1A: (tissue enriched, 671279924.8 Intensity)
- ATP6V1B2: (tissue enriched, 735114172.9 Intensity)
- ATP6V1C1: (tissue enriched, 124868009.9 Intensity)
- ATP6V1D: (tissue enriched, 45627102.9 Intensity)
- ATP6V1E1: (group enriched, 391749833.7 Intensity)
- ATP6V1F: (group enriched, 107119428.0 Intensity)
- ATP6V1G2: (tissue enriched, 129493985.5 Intensity)
- ATP6V1H: (tissue enriched, 112342414.8 Intensity)
- ATP8A1: (tissue enriched, 102363759.7 Intensity)
- ATP8A2: (tissue enhanced, 5334552.2 Intensity)
- ATP9A (ATPase phospholipid transporting 9A): (tissue enhanced, 95450754.4 Intensity)
- ATPAF1: (tissue enhanced, 17308105.2 Intensity)
- ATRNL1: (tissue enriched, 437663.5 Intensity)
- AUH: (tissue enhanced, 29250831.6 Intensity)
- AURKAIP1: (group enriched, 1639739.0 Intensity)
- AVL9: (tissue enhanced, 17021127.3 Intensity)
- AXIN1: (tissue enriched, 233196.1 Intensity)
- B3GAT1: (group enriched, 25490.9 Intensity)
- B4GALNT1: (tissue enriched, 3819162.8 Intensity)
- B4GAT1: (tissue enriched, 14316173.2 Intensity)
- BAALC: (tissue enriched, 3202150.0 Intensity)
- BACE1: (group enriched, 93440.9 Intensity)
- BAIAP2: (tissue enriched, 100948273.4 Intensity)
- BAIAP3: (tissue enriched, 2098429.8 Intensity)
- BASP1: (tissue enriched, 3760346471.7 Intensity)
- BBLN (bublin coiled coil protein): (tissue enhanced, 1515187.7 Intensity)
- BBS7: (tissue enriched, 602488.4 Intensity)
- BBS9: (group enriched, 275998.8 Intensity)
- BCAN: (tissue enriched, 609814244.7 Intensity)
- BCAP29: (tissue enhanced, 6817983.6 Intensity)
- BCAS1: (tissue enriched, 122921829.4 Intensity)
- BCAS3: (tissue enhanced, 20662425.1 Intensity)
- BCL11A: (tissue enriched, 1836192.8 Intensity)
- BCL2L2: (tissue enhanced, 15487464.0 Intensity)
- BCL2L2-PABPN1: (tissue enhanced, 15487464.0 Intensity)
- BCOR: (tissue enriched, 7800.6 Intensity)
- BDNF: (group enriched, 670129.8 Intensity)
- BEGAIN: (tissue enriched, 1753818.0 Intensity)
- BIN1: (group enriched, 506081528.4 Intensity)
- BLTP1: (group enriched, 1054004.9 Intensity)
- BLTP2: (group enriched, 127923.6 Intensity)
- BMERB1: (tissue enriched, 8281631.2 Intensity)
- BMPR1A: (tissue enriched, 29543.5 Intensity)
- BMPR2: (group enriched, 6246991.0 Intensity)
- BNIP3L: (tissue enhanced, 4324671.7 Intensity)
- BOD1L2: (tissue enriched, 81620.9 Intensity)
- BPHL: (group enriched, 11730946.0 Intensity)
- BRAF: (group enriched, 1522106.4 Intensity)
- BRD3OS: (tissue enriched, 1717.5 Intensity)
- BRF1: (group enriched, 58347.5 Intensity)
- BRI3BP: (tissue enhanced, 17093736.1 Intensity)
- BRINP1: (tissue enriched, 229058.1 Intensity)
- BRINP2: (tissue enriched, 652618.5 Intensity)
- BRINP3: (tissue enriched, 194803.7 Intensity)
- BRSK1: (tissue enriched, 16817852.9 Intensity)
- BRSK2: (tissue enriched, 23818948.2 Intensity)
- BSCL2: (tissue enriched, 6365124.3 Intensity)
- BSN: (tissue enriched, 172981417.7 Intensity)
- BTBD10: (tissue enriched, 32335.8 Intensity)
- BTBD17: (tissue enriched, 1521433.5 Intensity)
- BTBD8: (tissue enriched, 9955110.4 Intensity)
- BTBD9: (tissue enriched, 244316.3 Intensity)
- BTN2A1: (tissue enhanced, 3926382.6 Intensity)
- C10orf67: (tissue enriched, 158396.2 Intensity)
- C12orf43: (tissue enriched, 1376750.7 Intensity)
- C16orf96: (tissue enriched, 80559.6 Intensity)
- C17orf100: (tissue enriched, 351545.3 Intensity)
- C1orf21: (group enriched, 11277.5 Intensity)
- C1orf216: (tissue enriched, 28504.6 Intensity)
- C1QL1: (tissue enriched, 3174922.8 Intensity)
- C1QL2: (tissue enriched, 4573.6 Intensity)
- C1QL3: (tissue enriched, 6553294.3 Intensity)
- C1QTNF4: (tissue enriched, 4882980.2 Intensity)
- C2CD2: (group enriched, 2875645.8 Intensity)
- C2CD2L: (tissue enhanced, 4586091.6 Intensity)
- C2CD4C: (tissue enriched, 15183633.4 Intensity)
- C2orf69: (group enriched, 1374304.7 Intensity)
- C2orf72: (group enriched, 1400480.4 Intensity)
- C3orf80: (tissue enriched, 2965.1 Intensity)
- C6orf136: (group enriched, 1311226.7 Intensity)
- C6orf47: (tissue enriched, 595106.7 Intensity)
- C7orf25: (tissue enhanced, 91360.6 Intensity)
- C8orf34: (tissue enriched, 9152.2 Intensity)
- CA10: (tissue enriched, 4873048.2 Intensity)
- CA11: (tissue enriched, 2277337.4 Intensity)
- CA7: (tissue enriched, 408316.1 Intensity)
- CAB39L: (tissue enhanced, 13926230.5 Intensity)
- CABLES2: (tissue enriched, 942960.5 Intensity)
- CABP1 (calcium binding protein 1): (tissue enriched, 8155522.1 Intensity)
- CABYR: (tissue enriched, 5231.7 Intensity)
- CACHD1: (tissue enhanced, 2667683.6 Intensity)
- CACNA1A: (tissue enriched, 16417968.1 Intensity)
- CACNA1B: (tissue enriched, 15474839.3 Intensity)
- CACNA1E (calcium voltage-gated channel subunit alpha1 E): (tissue enriched, 9382982.8 Intensity)
- CACNA1I: (tissue enriched, 831378.9 Intensity)
- CACNA2D2: (tissue enhanced, 29483701.3 Intensity)
- CACNA2D3: (tissue enriched, 10974700.8 Intensity)
- CACNB1: (group enriched, 8502129.8 Intensity)
- CACNB2: (group enriched, 279837.5 Intensity)
- CACNB3 (calcium voltage-gated channel auxiliary subunit beta 3): (tissue enriched, 5475275.4 Intensity)
- CACNB4: (tissue enriched, 5387942.3 Intensity)
- CACNG2: (tissue enriched, 2188539.9 Intensity)
- CACNG3: (tissue enriched, 4375793.2 Intensity)
- CACNG8: (tissue enriched, 4348643.6 Intensity)
- CACUL1: (group enriched, 6368.0 Intensity)
- CACYBP: (tissue enhanced, 48705225.9 Intensity)
- CADM1: (group enriched, 98561481.3 Intensity)
- CADM2: (tissue enriched, 221801765.1 Intensity)
- CADM3: (tissue enriched, 206901624.7 Intensity)
- CADM4: (tissue enriched, 96632210.3 Intensity)
- CADPS: (tissue enhanced, 46110822.1 Intensity)
- CALB2: (group enriched, 110042240.1 Intensity)
- CALY: (tissue enriched, 225013.3 Intensity)
- CAMK1: (tissue enhanced, 6073657.9 Intensity)
- CAMK1D: (tissue enriched, 40864898.4 Intensity)
- CAMK1G: (tissue enriched, 6967951.4 Intensity)
- CAMK2A: (tissue enriched, 1020394608.3 Intensity)
- CAMK2B: (tissue enriched, 264889055.5 Intensity)
- CAMK2G: (tissue enhanced, 41509250.0 Intensity)
- CAMK2N1: (tissue enriched, 1399168.0 Intensity)
- CAMK2N2 (calcium/calmodulin dependent protein kinase II inhibitor 2): (tissue enriched, 5055.4 Intensity)
- CAMK4: (tissue enhanced, 50324022.0 Intensity)
- CAMKK1: (tissue enriched, 466755694.7 Intensity)
- CAMKK2: (group enriched, 16883051.8 Intensity)
- CAMKMT: (group enriched, 14098.6 Intensity)
- CAMKV (CaM kinase like vesicle associated): (tissue enriched, 71911658.1 Intensity)
- CAMLG: (group enriched, 2006928.0 Intensity)
- CAMSAP1: (tissue enhanced, 2157162.4 Intensity)
- CAMTA1: (tissue enriched, 113608.7 Intensity)
- CAMTA2: (tissue enriched, 14435.5 Intensity)
- CAND2: (group enriched, 5791831.6 Intensity)
- CAP2: (tissue enhanced, 203326575.4 Intensity)
- CAPN5: (tissue enhanced, 12498148.9 Intensity)
- CAPRIN2: (tissue enriched, 47961.2 Intensity)
- CARMIL2: (tissue enriched, 20607323.0 Intensity)
- CASKIN1: (tissue enriched, 65586139.5 Intensity)
- CASTOR2 (cytosolic arginine sensor for mTORC1 subunit 2): (tissue enriched, 1314781.9 Intensity)
- CBARP: (tissue enriched, 36096040.9 Intensity)
- CBLN2: (tissue enriched, 431663.5 Intensity)
- CBLN4: (tissue enriched, 237496.6 Intensity)
- CCDC120: (tissue enriched, 164747.1 Intensity)
- CCDC136: (tissue enriched, 4845208.5 Intensity)
- CCDC177: (tissue enriched, 22320916.0 Intensity)
- CCDC184: (tissue enriched, 17157.0 Intensity)
- CCDC185: (tissue enriched, 383588.9 Intensity)
- CCDC51: (tissue enhanced, 904893.7 Intensity)
- CCDC7 (coiled-coil domain containing 7): (tissue enriched, 1125756.0 Intensity)
- CCDC85A: (tissue enriched, 348716.9 Intensity)
- CCDC85B (coiled-coil domain containing 85B): (group enriched, 1191427.2 Intensity)
- CCDC88A: (group enriched, 24950427.9 Intensity)
- CCDC92: (group enriched, 1951449.1 Intensity)
- CCK: (tissue enriched, 48901876.1 Intensity)
- CCKBR: (tissue enriched, 64674.8 Intensity)
- CCN2: (group enriched, 888235.1 Intensity)
- CCNY: (tissue enriched, 35078479.4 Intensity)
- CCP110: (group enriched, 63097.6 Intensity)
- CCSAP: (tissue enriched, 2394339.4 Intensity)
- CD200: (tissue enriched, 24321338.3 Intensity)
- CD38: (tissue enhanced, 12143903.6 Intensity)
- CD47: (tissue enhanced, 77252632.2 Intensity)
- CD9 (CD9 molecule): (tissue enhanced, 206052852.9 Intensity)
- CD99L2: (group enriched, 18082624.2 Intensity)
- CDC123: (group enriched, 1763299.4 Intensity)
- CDC27: (tissue enhanced, 931417.1 Intensity)
- CDC37L1: (group enriched, 3251241.5 Intensity)
- CDC42BPB: (group enriched, 18519619.3 Intensity)
- CDC42SE2: (tissue enriched, 844430.9 Intensity)
- CDC50A: (tissue enriched, 21205363.9 Intensity)
- CDH10: (tissue enriched, 18671915.1 Intensity)
- CDH12: (group enriched, 17658.9 Intensity)
- CDH18: (tissue enriched, 2173331.3 Intensity)
- CDH20: (tissue enriched, 6328498.8 Intensity)
- CDH22: (tissue enriched, 908752.3 Intensity)
- CDH4: (tissue enriched, 208196.6 Intensity)
- CDH6: (tissue enhanced, 7964810.9 Intensity)
- CDH7: (tissue enriched, 23398.0 Intensity)
- CDH8: (tissue enriched, 2969040.1 Intensity)
- CDH9: (group enriched, 2189967.8 Intensity)
- CDIP1: (tissue enriched, 5375313.6 Intensity)
- CDK14: (group enriched, 3302521.2 Intensity)
- CDK16: (tissue enriched, 1650148.2 Intensity)
- CDK17: (group enriched, 447605.8 Intensity)
- CDK18: (group enriched, 10794506.7 Intensity)
- CDK4: (tissue enhanced, 13171520.7 Intensity)
- CDK5: (tissue enriched, 38225637.8 Intensity)
- CDK5R1: (tissue enriched, 335423.2 Intensity)
- CDK5R2: (tissue enriched, 133012.4 Intensity)
- CDKL5 (cyclin dependent kinase like 5): (tissue enriched, 15843829.9 Intensity)
- CDS1: (group enriched, 574797.3 Intensity)
- CDS2: (tissue enhanced, 50120784.8 Intensity)
- CELF3: (tissue enriched, 713279.2 Intensity)
- CELF4: (tissue enriched, 4805338.9 Intensity)
- CELF5: (tissue enriched, 1587330.5 Intensity)
- CEND1: (tissue enriched, 223651801.4 Intensity)
- CENPE: (tissue enriched, 6705.0 Intensity)
- CENPF: (group enriched, 2071461.1 Intensity)
- CEP170: (group enriched, 27528303.0 Intensity)
- CEP170B: (group enriched, 51979068.7 Intensity)
- CEP350: (group enriched, 3188286.0 Intensity)
- CEP68: (group enriched, 548524.0 Intensity)
- CERS1 (ceramide synthase 1): (tissue enriched, 1461619.2 Intensity)
- CERS4: (group enriched, 1029718.0 Intensity)
- CERS6: (tissue enhanced, 1170613.5 Intensity)
- CGA: (group enriched, 1201051.4 Intensity)
- CGRRF1 (cell growth regulator with ring finger domain 1): (tissue enriched, 5011.1 Intensity)
- CHAT: (tissue enriched, 3177.8 Intensity)
- CHCHD6: (tissue enhanced, 33431986.5 Intensity)
- CHD5 (chromodomain helicase DNA binding protein 5): (tissue enriched, 84546.4 Intensity)
- CHD6 (chromodomain helicase DNA binding protein 6): (tissue enriched, 132167.6 Intensity)
- CHIC2: (tissue enriched, 62367.7 Intensity)
- CHL1: (tissue enriched, 84780761.7 Intensity)
- CHMP2B: (tissue enhanced, 9329618.8 Intensity)
- CHN1: (tissue enriched, 2594642.2 Intensity)
- CHN2: (group enriched, 2634367.7 Intensity)
- CHPT1: (group enriched, 205121.4 Intensity)
- CHRD: (group enriched, 23397.6 Intensity)
- CHRM1 (cholinergic receptor muscarinic 1): (tissue enriched, 2757417.4 Intensity)
- CHRM4: (tissue enriched, 27280.9 Intensity)
- CHST1: (tissue enriched, 224469.6 Intensity)
- CIC: (group enriched, 3299884.0 Intensity)
- CISD1: (tissue enhanced, 102728407.9 Intensity)
- CIT: (tissue enhanced, 34034607.5 Intensity)
- CKAP5: (tissue enriched, 134123828.1 Intensity)
- CKB: (tissue enhanced, 1891701315.7 Intensity)
- CKMT1A: (group enriched, 922519268.3 Intensity)
- CKMT1B: (group enriched, 922519268.3 Intensity)
- CLASP1: (tissue enhanced, 13900921.0 Intensity)
- CLASP2: (tissue enriched, 41867888.8 Intensity)
- CLCN2: (group enriched, 459931.2 Intensity)
- CLCN4: (group enriched, 1514206.0 Intensity)
- CLCN6: (tissue enriched, 5372723.4 Intensity)
- CLDN10: (tissue enriched, 116524.3 Intensity)
- CLDN11: (tissue enriched, 132323776.0 Intensity)
- CLEC2L: (tissue enriched, 420817.7 Intensity)
- CLIP2: (group enriched, 39556802.3 Intensity)
- CLIP3: (tissue enriched, 68483361.9 Intensity)
- CLN6: (group enriched, 222888.2 Intensity)
- CLN8: (group enriched, 62601.1 Intensity)
- CLSTN1: (tissue enriched, 30926666.0 Intensity)
- CLSTN3 (calsyntenin 3): (tissue enriched, 4273395.7 Intensity)
- CLTA: (tissue enhanced, 467065344.2 Intensity)
- CLTC: (tissue enhanced, 1563128243.6 Intensity)
- CLTCL1: (tissue enriched, 86543.1 Intensity)
- CLVS1: (tissue enriched, 2316077.1 Intensity)
- CLVS2: (tissue enriched, 6664086.1 Intensity)
- CMTM4: (group enriched, 1388047.0 Intensity)
- CMTM5: (group enriched, 1037592.2 Intensity)
- CNDP1: (tissue enhanced, 26500352.3 Intensity)
- CNEP1R1 (CTD nuclear envelope phosphatase 1 regulatory subunit 1): (group enriched, 4661.0 Intensity)
- CNIH2: (tissue enriched, 747969.3 Intensity)
- CNKSR2: (tissue enriched, 7676683.7 Intensity)
- CNNM1: (tissue enriched, 2508137.1 Intensity)
- CNNM2: (tissue enhanced, 1042013.3 Intensity)
- CNP: (tissue enriched, 2520002251.3 Intensity)
- CNR1: (tissue enriched, 17082603.0 Intensity)
- CNRIP1: (tissue enriched, 114872427.1 Intensity)
- CNST: (group enriched, 12761.6 Intensity)
- CNTFR: (tissue enhanced, 12091540.5 Intensity)
- CNTN1 (contactin 1): (tissue enriched, 1718372633.4 Intensity)
- CNTN2: (tissue enriched, 87522293.4 Intensity)
- CNTN3: (tissue enriched, 3423546.3 Intensity)
- CNTN4: (tissue enriched, 6704685.0 Intensity)
- CNTN5: (tissue enriched, 4136511.3 Intensity)
- CNTN6: (tissue enriched, 7064574.6 Intensity)
- CNTNAP1: (tissue enriched, 54305260.0 Intensity)
- CNTNAP2: (tissue enriched, 112109464.2 Intensity)
- CNTNAP3: (tissue enriched, 157125.2 Intensity)
- CNTNAP4: (tissue enriched, 423161.0 Intensity)
- CNTNAP5: (tissue enriched, 7244836.0 Intensity)
- COPS2: (tissue enhanced, 55555421.6 Intensity)
- COPS3: (tissue enhanced, 29135107.4 Intensity)
- CORO2A (coronin 2A): (group enriched, 2002822.6 Intensity)
- CORO2B: (tissue enriched, 42814551.0 Intensity)
- CORT: (tissue enriched, 1230897.7 Intensity)
- COX7A2L: (group enriched, 8271115.4 Intensity)
- CPEB2: (tissue enriched, 5085930.2 Intensity)
- CPEB3 (cytoplasmic polyadenylation element binding protein 3): (tissue enriched, 6014006.9 Intensity)
- CPEB4: (tissue enhanced, 1765506.4 Intensity)
- CPLANE1: (group enriched, 635260.9 Intensity)
- CPLX1: (tissue enriched, 68753197.7 Intensity)
- CPLX2: (tissue enriched, 45785907.9 Intensity)
- CPLX3: (tissue enriched, 13594077.8 Intensity)
- CPNE4: (tissue enriched, 12185509.0 Intensity)
- CPNE5: (tissue enriched, 60127781.9 Intensity)
- CPNE6: (tissue enriched, 73621248.7 Intensity)
- CPNE7: (tissue enriched, 15926767.9 Intensity)
- CPNE8: (tissue enriched, 2927593.3 Intensity)
- CPNE9 (copine family member 9): (tissue enriched, 1335327.8 Intensity)
- CPT1C: (tissue enriched, 6463122.9 Intensity)
- CPTP: (tissue enhanced, 616799.3 Intensity)
- CRACD: (group enriched, 2978329.8 Intensity)
- CRACDL: (tissue enriched, 25542303.9 Intensity)
- CREG2: (tissue enriched, 647449.3 Intensity)
- CRELD1: (group enriched, 8789271.1 Intensity)
- CRH: (group enriched, 1537691.3 Intensity)
- CRHBP: (tissue enriched, 11110094.7 Intensity)
- CRMP1 (collapsin response mediator protein 1): (tissue enriched, 1189158964.4 Intensity)
- CRYM (crystallin mu): (group enriched, 497151140.9 Intensity)
- CS: (group enriched, 192939549.6 Intensity)
- CSMD1: (tissue enriched, 2459861.8 Intensity)
- CSMD2: (tissue enriched, 661743.9 Intensity)
- CSMD3: (tissue enriched, 20424.5 Intensity)
- CSNK1E: (tissue enhanced, 1347449.8 Intensity)
- CSNK1G3: (group enriched, 722734.5 Intensity)
- CSNK2A1: (tissue enhanced, 54359514.1 Intensity)
- CSPG5 (chondroitin sulfate proteoglycan 5): (tissue enriched, 10183537.4 Intensity)
- CTBP1: (tissue enhanced, 83091428.5 Intensity)
- CTDNEP1: (tissue enhanced, 268156.3 Intensity)
- CTNNA2 (catenin alpha 2): (tissue enriched, 122270562.1 Intensity)
- CTNND2: (tissue enriched, 38282734.5 Intensity)
- CTTNBP2: (group enriched, 586424.6 Intensity)
- CTU1: (tissue enhanced, 117459.5 Intensity)
- CTXN1: (tissue enriched, 1539545.9 Intensity)
- CUEDC2: (tissue enriched, 695973.1 Intensity)
- CUL2: (tissue enhanced, 10846950.2 Intensity)
- CXADR: (tissue enhanced, 19515253.7 Intensity)
- CYB5D2: (tissue enriched, 25729.0 Intensity)
- CYB5R4: (group enriched, 8918814.7 Intensity)
- CYFIP2: (group enriched, 65141229.8 Intensity)
- CYP26B1: (tissue enriched, 2911345.2 Intensity)
- CYP46A1 (cytochrome P450 family 46 subfamily A member 1): (group enriched, 2427765.3 Intensity)
- CYP7B1: (group enriched, 1120398.3 Intensity)
- CYRIA: (tissue enriched, 20082553.3 Intensity)
- CYRIB: (group enriched, 333615771.1 Intensity)
- CYTH1: (group enriched, 906552.0 Intensity)
- CYTH2 (cytohesin 2): (group enriched, 1110787.1 Intensity)
- CYTH3: (group enriched, 1738986.0 Intensity)
- DACT1: (tissue enriched, 199597.1 Intensity)
- DAGLA (diacylglycerol lipase alpha): (tissue enriched, 6450287.8 Intensity)
- DBN1: (tissue enhanced, 214805989.5 Intensity)
- DBNDD1: (tissue enriched, 2172044.9 Intensity)
- DCAF10: (tissue enriched, 1647.4 Intensity)
- DCLK1: (tissue enriched, 120055831.4 Intensity)
- DCTN4: (tissue enriched, 22627286.2 Intensity)
- DCUN1D3: (group enriched, 1306912.4 Intensity)
- DCX: (tissue enriched, 681223.2 Intensity)
- DDAH1: (group enriched, 938982015.5 Intensity)
- DDHD1: (tissue enriched, 3255998.2 Intensity)
- DDN (dendrin): (tissue enriched, 4246420.7 Intensity)
- DDR1: (group enriched, 1899733.5 Intensity)
- DDX20: (tissue enhanced, 7355079.9 Intensity)
- DDX24: (group enriched, 1315452.6 Intensity)
- DEF8: (group enriched, 32132.1 Intensity)
- DENND5B: (group enriched, 1246936.7 Intensity)
- DENND6B: (tissue enriched, 483086.7 Intensity)
- DEPDC5: (group enriched, 182868.0 Intensity)
- DEPP1: (tissue enriched, 8520.2 Intensity)
- DESI1: (tissue enriched, 7913419.6 Intensity)
- DGCR2: (tissue enhanced, 88123.5 Intensity)
- DGKB: (tissue enriched, 10277248.8 Intensity)
- DGKD: (tissue enriched, 1790.7 Intensity)
- DGKE: (tissue enriched, 40648580.6 Intensity)
- DGKG: (group enriched, 1253873.4 Intensity)
- DGKH: (tissue enriched, 572910.5 Intensity)
- DGKI: (tissue enriched, 7984895.9 Intensity)
- DGKQ: (tissue enriched, 15411218.9 Intensity)
- DGKZ: (tissue enriched, 25252167.4 Intensity)
- DGLUCY: (group enriched, 85813852.2 Intensity)
- DIP2C: (tissue enhanced, 1767094.9 Intensity)
- DIRAS1: (tissue enriched, 11840124.4 Intensity)
- DIRAS2: (tissue enriched, 19493112.2 Intensity)
- DISP2: (tissue enriched, 177924.2 Intensity)
- DIXDC1: (group enriched, 2022896.8 Intensity)
- DKK3: (tissue enriched, 35939267.7 Intensity)
- DLAT: (group enriched, 102090446.2 Intensity)
- DLG1: (tissue enhanced, 107895849.6 Intensity)
- DLG2 (discs large MAGUK scaffold protein 2): (tissue enriched, 85112748.3 Intensity)
- DLG3: (tissue enhanced, 57142182.0 Intensity)
- DLG4: (tissue enriched, 197582381.6 Intensity)
- DLGAP1: (tissue enriched, 17749499.4 Intensity)
- DLGAP2: (tissue enriched, 18878508.2 Intensity)
- DLGAP3 (DLG associated protein 3): (tissue enriched, 35949331.4 Intensity)
- DLGAP4: (tissue enhanced, 6620520.6 Intensity)
- DMTN (dematin actin binding protein): (tissue enhanced, 145116463.4 Intensity)
- DMWD: (tissue enriched, 5864279.9 Intensity)
- DMXL2: (tissue enriched, 116115629.4 Intensity)
- DNAAF9: (group enriched, 8846.4 Intensity)
- DNAH12: (tissue enriched, 413842.8 Intensity)
- DNAJA4: (group enriched, 11275484.3 Intensity)
- DNAJB2: (tissue enhanced, 31587806.7 Intensity)
- DNAJC12: (tissue enriched, 3020510.9 Intensity)
- DNAJC16: (group enriched, 795904.4 Intensity)
- DNAJC19: (tissue enhanced, 3253082.5 Intensity)
- DNAJC30: (tissue enriched, 680365.6 Intensity)
- DNAJC5 (DnaJ heat shock protein family (Hsp40) member C5): (tissue enriched, 36627043.3 Intensity)
- DNAJC6: (tissue enriched, 106874771.3 Intensity)
- DNAL1: (group enriched, 2782646.2 Intensity)
- DNAL4: (group enriched, 202418.3 Intensity)
- DNER: (tissue enriched, 584814.9 Intensity)
- DNM1 (dynamin 1): (tissue enriched, 622661526.9 Intensity)
- DNM1L: (tissue enriched, 454666386.7 Intensity)
- DNM3: (tissue enriched, 135666846.6 Intensity)
- DOC2A: (tissue enriched, 7564052.2 Intensity)
- DOC2B: (tissue enriched, 348794.5 Intensity)
- DOCK3: (tissue enriched, 1087260.1 Intensity)
- DOCK9: (group enriched, 6926063.9 Intensity)
- DOK6: (tissue enriched, 6893.6 Intensity)
- DOLPP1: (group enriched, 38113.1 Intensity)
- DPP10: (tissue enriched, 47940306.2 Intensity)
- DPP6: (tissue enriched, 238579635.2 Intensity)
- DPY19L1: (group enriched, 223479.6 Intensity)
- DPYSL2 (dihydropyrimidinase like 2): (tissue enriched, 3260688529.3 Intensity)
- DPYSL4: (tissue enriched, 141163088.6 Intensity)
- DPYSL5: (tissue enriched, 281487896.5 Intensity)
